Drug targets in DrugBank (Homo sapiens), drug, status and target genes

Endostatin (status not stated): MMP13, MMP2, MMP9, SELE, PTK2
Hydroxyaminovaline (experimental): MMP13, MMP3
PYRIMIDINE-4,6-DICARBOXYLIC ACID BIS-(3-METHYL-BENZYLAMIDE) (experimental): MMP13
PYRIMIDINE-4,6-DICARBOXYLIC ACID BIS-(4-FLUORO-3-METHYL-BENZYLAMIDE) (experimental): MMP13
PYRIMIDINE-4,6-DICARBOXYLIC ACID BIS-[(PYRIDIN-3-YLMETHYL)-AMIDE] (experimental): MMP13
TERT-BUTYL 4-({[4-(BUT-2-YN-1-YLAMINO)PHENYL]SULFONYL}METHYL)-4-[(HYDROXYAMINO)CARBONYL]PIPERIDINE-1-CARBOXYLATE (experimental): MMP13
WAY-151693 (experimental): MMP13
Batimastat (experimental): MMP16, ADAM28, MMP3, MMP8, MMP12, ADAMTS5
Marimastat (status not stated): MMP16, MMP1, MMP10, MMP14, MMP7, MMP8, MMP20, MMP2, MMP12, MMP9, MMP11, MMP21, MMP13, MMP3, MMP24, MMP27, MMP26, MMP15, MMP23B, MMP28, MMP17, MMP19, MMP25
Halofuginone (status not stated): MMP2, COL1A1
Incyclinide (status not stated): MMP2
Neovastat (status not stated): MMP2, MMP12, MMP9
SC-74020 (experimental): MMP2
Tanomastat (status not stated): MMP2
(1n)-4-N-Butoxyphenylsulfonyl-(2r)-N-Hydroxycarboxamido-(4s)-Methanesulfonylamino-Pyrrolidine (experimental): MMP3
1-Benzyl-3-(4-Methoxy-Benzenesulfonyl)-6-Oxo-Hexahydro-Pyrimidine-4-Carboxylic Acid Hydroxyamide (experimental): MMP3
2-(2-{2-[(BIPHENYL-4-YLMETHYL)-AMINO]-3-MERCAPTO-PENTANOYLAMINO}-ACETYLAMINO)-3-METHYL-BUTYRIC ACID METHYL ESTER (experimental): MMP3
2-[3-(5-Mercapto-[1,3,4]thiadiazol-2-yl)-ureido]-N-methyl-3-phenyl-propionamide (experimental): MMP3, MMP2
2-[3-(5-Mercapto-[1,3,4]thiadiazol-2yl)-ureido]-N-methyl-3-pentafluorophenyl-propionamide (experimental): MMP3
3-(1h-Indol-3-Yl)-2-[4-(4-Phenyl-Piperidin-1-Yl)-Benzenesulfonylamino]-Propionic Acid (experimental): MMP3
3-[(4'-cyanobiphenyl-4-yl)oxy]-N-hydroxypropanamide (experimental): MMP3
5-Methyl-5-(4-Phenoxy-Phenyl)-Pyrimidine-2,4,6-Trione (experimental): MMP3
A Disubstituted Succinyl Caprolactam Hydroxymate Mmp3inhibitor (experimental): MMP3
N-Hydroxy 1n(4-Methoxyphenyl)Sulfonyl-4-(Z,E-N-Methoxyimino)Pyrrolidine-2r-Carboxamide (experimental): MMP3
N-Hydroxy-1-(4-Methoxyphenyl)Sulfonyl-4-Benzyloxycarbonyl-Piperazine-2-Carboxamide (experimental): MMP3
N-Hydroxy-4-[(4-Methoxylphenyl)Sulfonyl]-2,2-Dimethyl-Hexahydro-1,4-Thiazepine-3(S)-Carboxamide (experimental): MMP3
N-ISOBUTYL-N-[4-METHOXYPHENYLSULFONYL]GLYCYL HYDROXAMIC ACID (experimental): MMP3, MMP10, MMP20, MMP12
N-[[2-METHYL-4-HYDROXYCARBAMOYL]BUT-4-YL-N]-BENZYL-P-[PHENYL]-P-[METHYL]PHOSPHINAMID (experimental): MMP3
N~2~-(biphenyl-4-ylsulfonyl)-N-hydroxy-N~2~-(2-hydroxyethyl)glycinamide (experimental): MMP3
PG-530742 (status not stated): MMP3, MMP9
R-2-{[4'-Methoxy-(1,1'-Biphenyl)-4-Yl]-Sulfonyl}-Amino-6-Methoxy-Hex-4-Ynoic Acid (experimental): MMP3
[2-(5-Mercapto-[1,3,4]thiadiazol-2-ylcarbamoyl)-1-phenyl-ethyl]-carbamic acid benzyl ester (experimental): MMP3
[4-(4-PHENYL-PIPERIDIN-1-YL)-BENZENESULFONYLAMINO]-ACETIC ACID (experimental): MMP3
(1R)-N,6-DIHYDROXY-7-METHOXY-2-[(4-METHOXYPHENYL)SULFONYL]-1,2,3,4-TETRAHYDROISOQUINOLINE-1-CARBOXAMIDE (experimental): MMP7
5-METHYL-3-(9-OXO-1,8-DIAZA-TRICYCLO[10.6.1.013,18]NONADECA-12(19),13,15,17-TETRAEN-10-YLCARBAMOYL)-HEXANOIC ACID (experimental): MMP7
N4-HYDROXY-2-ISOBUTYL-N1-(9-OXO-1,8-DIAZA-TRICYCLO[10.6.1.013,18]NONADECA-12(19),13,15,17-TETRAEN-10-YL)-SUCCINAMIDE (experimental): MMP7
(1R)-1-{[(4'-methoxy-1,1'-biphenyl-4-yl)sulfonyl]amino}-2-methylpropylphosphonic acid (experimental): MMP8
(1S)-1-{[(4'-methoxy-1,1'-biphenyl-4-yl)sulfonyl]amino}-2-methylpropylphosphonic acid (experimental): MMP8
(5S)-5-(2-amino-2-oxoethyl)-4-oxo-N-[(3-oxo-3,4-dihydro-2H-1,4-benzoxazin-6-yl)methyl]-3,4,5,6,7,8-hexahydro[1]benzothieno[2,3-d]pyrimidine-2-carboxamide (experimental): MMP8
1-Hydroxyamine-2-Isobutylmalonic Acid (experimental): MMP8
